Organism: Rattus norvegicus
Source: Gene Ontology annotations
Aspect: biological process
Evidence codes: ISO sequence orthology

Genes annotated directly (3):
- Cfb (complement factor B): involved in, ISO
- Cfh (complement factor H): acts upstream of or within, ISO
- C2 (complement C2): involved in, ISO

GO term: activation of membrane attack complex
The activation of the membrane attack complex components of the complement cascade which can result in death of a target cell through cytolysis.
Identifier: GO:0001905
Synonyms: activation of MAC; MAC assembly; MAC formation; membrane attack complex assembly; membrane attack complex formation
Parent terms: is a complement activation
